Organism: Xenopus laevis
Source: Gene Ontology annotations
Aspect: cellular component
Further genes annotated only to more specific terms: 736
Evidence codes: IEA electronic annotation; ISS sequence or structural similarity

Genes annotated directly (1):
- gja1.L: located in, ISS

Genes annotated directly: located in, IEA (34):
- cdh1.L (cadherin 1, type 1 L homeolog)
- chrm1.S (cholinergic receptor, muscarinic 1 S homeolog)
- cdh3.L (cadherin 3 L homeolog)
- chrm5.S (cholinergic receptor, muscarinic 5 S homeolog)
- palld.S (palladin, cytoskeletal associated protein S homeolog)
- chrm4.S (cholinergic receptor, muscarinic 4 S homeolog)
- pard3b.L
- add1.S (adducin 1 S homeolog)
- cdh3.S (cadherin 3 S homeolog)
- pkp4.L (plakophilin 4 L homeolog)
- ptk2b.L (protein tyrosine kinase 2 beta L homeolog)
- ptk2b.S (protein tyrosine kinase 2 beta S homeolog)
- chrm5.L (cholinergic receptor, muscarinic 5 L homeolog)
- bmpr2.S (bone morphogenetic protein receptor type II S homeolog)
- pard3b.S
- apc.S (adenomatous polyposis coli S homeolog)
- chrm3.L (cholinergic receptor, muscarinic 3 L homeolog)
- cdh1.S (cadherin 1, type 1 S homeolog)
- chrm2.L (cholinergic receptor, muscarinic 2 L homeolog)
- apc.L (adenomatous polyposis coli L homeolog)
- xirp2.S (xin actin binding repeat containing 2 S homeolog)
- xirp2.L (xin actin binding repeat containing 2 L homeolog)
- xirp1.L (xin actin binding repeat containing 1 L homeolog)
- cask.S (calcium/calmodulin-dependent serine protein kinase (MAGUK family) S homeolog)
- chrm1.L (cholinergic receptor, muscarinic 1 L homeolog)
- flrt3.L (fibronectin leucine rich transmembrane protein 3 L homeolog)
- palld.L (palladin, cytoskeletal associated protein L homeolog)
- strn.S (striatin S homeolog)
- add1.L (adducin 1 L homeolog)
- chrm4.L (cholinergic receptor, muscarinic 4 L homeolog)
- pak1.S (p21 protein (Cdc42/Rac)-activated kinase 1 S homeolog)
- chrm2.S (cholinergic receptor, muscarinic 2 S homeolog)
- cask.L (calcium/calmodulin-dependent serine protein kinase (MAGUK family) L homeolog)
- pkp4.S (plakophilin 4 S homeolog)

GO term: cell junction
A cellular component that forms a specialized region of connection between two or more cells, or between a cell and the extracellular matrix, or between two membrane-bound components of a cell, such as flagella.
Identifier: GO:0030054
Parent terms: is a cellular anatomical structure
Child terms with annotated genes: synapse (445); anchoring junction (336)
